# Neurooculocardiogenitourinary syndrome

Organism: Homo sapiens
Source: Orphanet rare diseases and associated genes

Associated genes (1):
- WDR37 (WD repeat domain 37): disease-causing germline mutation(s) (loss of function), PMID:31327508 PMID:31327510

Identifier: ORPHA:684305
Parent terms: is a Rare syndrome with cardiac malformations; is a Multiple congenital anomalies/dysmorphic syndrome-intellectual disability; is a Syndromic urogenital tract malformation; is a Genetic multiple congenital anomalies/dysmorphic syndrome-intellectual disability; is a Rare disorder with corneal involvement as a major feature
